# decreased protein level in germinating spore

Organism: Schizosaccharomyces pombe
Source: PomBase single-locus phenotype annotations

A cell phenotype in which the amount of protein measured in a cell is lower than normal during or just after spore germination. Total protein or a specific protein may be affected.

Genes whose perturbation gives this phenotype (4):
- mcm2 (MCM DNA helicase complex subunit Mcm2): mcm2delta::his3+ (disruption, Null, Western blot assay) PMID:9914167
- mcm4 (MCM DNA helicase complex subunit Mcm4): mcm4delta::his3+ (disruption, Null, Western blot assay) PMID:9914167
- mcm5 (MCM DNA helicase complex subunit Mcm5): mcm5delta::his3+ (disruption, Null, Western blot assay) PMID:9914167
- mcm6 (MCM DNA helicase complex subunit Mcm6): mcm6delta::his3+ (disruption, Null, Western blot assay) PMID:9914167

Identifier: FYPO:0001388
Synonyms: reduced protein level in germinating spore
Parent terms: is a decreased protein level
